microRNA set: UROS
Species: Homo sapiens
Database: miEAA, miRTarBase mature

microRNAs (23):
- hsa-miR-5698
- hsa-miR-1304-3p
- hsa-miR-4772-3p
- hsa-miR-4695-3p
- hsa-miR-891a-3p
- hsa-miR-6736-3p
- hsa-miR-504-3p
- hsa-miR-3652
- hsa-miR-8073
- hsa-miR-4430
- hsa-miR-6501-5p
- hsa-miR-744-3p
- hsa-miR-6499-3p
- hsa-miR-221-5p
- hsa-miR-4423-5p
- hsa-miR-29b-2-5p
- hsa-miR-122-5p
- hsa-miR-5693
- hsa-miR-3135b
- hsa-miR-6787-3p
- hsa-miR-6890-3p
- hsa-miR-143-5p
- hsa-miR-564
